Charcot-Marie-Tooth disease type 1B
Rattus norvegicus, Rat Genome Database disease ontology annotations

A Charcot-Marie-Tooth disease type 1 that has material basis in heterozygous mutation in the gene encoding myelin protein zero (MPZ).

Identifier: DOID:0110152
Synonyms: Charcot-Marie-Tooth disease, autosomal dominant, with focally folded myelin sheaths, type 1B; Charcot-Marie-Tooth disease, demyelinating, type 1B; Charcot-Marie-Tooth disease, slow nerve conduction type, linked to Duffy; Charcot-Marie-Tooth disease, type 1B, with focally folded myelin sheaths; Charcot-Marie-Tooth disease, type IB; Charcot Marie Tooth neuropathy, type 1B
Parent terms: is a Charcot-Marie-Tooth disease type 1; is a autosomal dominant disease
Evidence codes: ISO sequence orthology; ISS sequence or structural similarity

Genes annotated directly (2):
- Mpz (myelin protein zero): ISO from OMIM; ISO from ClinVar PMID:10071056; ISS from MouseDO
- Sh3tc2 (SH3 domain and tetratricopeptide repeats 2): ISO from ClinVar PMID:17576681
